Transcription factor: ZNF592 (zinc finger protein 592)
Species: Homo sapiens
Database: ChEA3 tissue library, brain
Content: genes co-expressed with the factor in samples of this tissue

Co-expressed genes (300):
PRRC2A, ATXN2L, SRRM2, FASN, SBF1, CIC, BAG6, NCOR2, EEF2, RAPGEF1, POLR2A, MTCL2, TMEM132A, KHSRP, FBRS, SNRNP70, FZR1, INTS1, RAI1, TNRC18, CDC42BPB, FSCN1, MPRIP, SRCAP, BTBD2,
PTPN23, TSSK5P, SREBF2, PLCG1, KMT2D, LLGL1, SEC16A, GNB1, NUMA1, TMEM259, CDH24, BLTP2, U2AF2, ATN1, PTPRS, PLEC, PKD1P1, RP11-958N24.1, TAOK2, AKT1, LRP1, LENG8, SF1, TRIO, CNOT12,
HTT, KDM5C, SIGLEC28P, PRKCSH, RP11-1212A22.1, CELSR2, TRIM28, APC2, PRR12, ANAPC2, NLGN2, PPP6R1, GNAS, SF3A2, TTYH3, EIF4G1, HNRNPUL2-BSCL2, LRRC4B, NECTIN1, SDF4, CIZ1, AP3D1, SKI, SCAF1, SIN3B,
PPAN-P2RY11, GPSM1, PLXNB2, ARHGDIA, MYO9B, GNAI2, SCRIB, ARHGAP35, ARHGEF2, ACTN4, PLXNA1, ZMIZ2, MGRN1, NISCH, BCL9L, CELSR3, AP2B1, NDST1, SUPT5H, ATG2A, AGRN, CNOT3, TAF1C, CLIP2, ARHGEF17,
SYNGAP1, UBA1, ACAP3, SLC34A3, MYO18A, DNM2, ARHGAP33, CLUH, GANAB, RUSF1, MINK1, PLAAT2, CCAR2, MIB2, ZC3H7B, NACC1, HECTD4, MAZ, NOP9, ATXN7L3, LMNB2, VASH1, MTSS2, ATP2A2, RALGDS,
CNTFR, ADD1, HS6ST1, OGFR, DAB2IP, CACNG7, LSM14B, SPEG, PITPNM1, MLLT6, SLC7A1, PACS1, EPN1, TNPO2, RAVER1, MAPK8IP3, GSK3A, RAB11FIP3, ANKRD52, PRRC2B, ABCA3, STRN4, ARHGEF18, CADM4, MICAL3,
DBN1, WASH5P, CIRBP, AP2A1, UBTF, FADS2, NF1P10, NFE2L1, CENPB, SPTBN2, ISY1-RAB43, EIF4H, MAST1, PLPPR3, MNMIP1, LMTK3, SENP3, DGCR2, KIF1A, TRRAP, POM121, GIT1, SUPT6H, SYMPK, LASP1,
FBXW5, MGAT4B, UPF1, LRP3, PPP1R12C, CDK16, HNRNPUL1, ATP8B2, PREX1, ANO8, HDAC5, C15orf62, PKD1P6, UBR4, RAB5C, WNK2, DMPK, FAM168B, NEURL4, NUCB1, IP6K1, PIP5K1C, CNIH2, CALR, BRSK2,
TESK1, DVL1, ADGRL1, PRR36, AL034550.1, KIF1C, WIZ, PLXNB1, DUSP8, HCFC1, CELF3, CHD3, OGDH, MEGF8, CLSTN1, LDB1, ZNF512B, EDC4, SNRPCP19, CICP14, IGLON5, NUTM2D, DLST, WDR6, USF2,
DDX17, CTIF, CSNK1E, STARD3, ZNF865, DAPK3, PODXL2, OBSCN, GRINA, ARHGAP23, GTPBP6, GDI1, GNA12, RTEL1-TNFRSF6B, FURIN, CEP170B, PKD1, SMG5, ERF, PFKFB3, SSH3, SMAD3, PRKACA, ZSWIM8, ABL1,
SEPTIN9, TEKTIP1, SUN2, SDC3, PHF2, HNRNPL, VANGL2, GPR45, SLC9A3, SLC7A5, SHANK1, LAMP1, HIPK2, PLEKHG5, TBC1D16, BAHCC1, SELENON, HSD17B3, PER1, SGSM3, PSAP, CCDC183, PNMA1, TBC1D9B, CPSF7,
MAP3K12, IDUA, SORBS3, FBXL19, GRIK5, GRK2, PLXND1, GNB2, NYAP1, HDLBP, STMN3, GGT7, CDC42EP4, L1CAM, BRSK1, PRDX2P2, ZMIZ1, WNK1, EVL, BCR, LEMD2, SAMD14, SRC, TAF6, SCYL1
